Disease: Meier-Gorlin syndrome 1
Species: Homo sapiens
Database: Alliance of Genome Resources disease annotations
Description: A Meier-Gorlin syndrome that has material basis in homozygous or compound heterozygous mutation in the ORC1 gene on chromosome 1p32.
Identifier: DOID:0080512
Synonyms: MGORS1; ORC1-related condition
Parent terms: is a autosomal recessive disease; is a Meier-Gorlin syndrome
Evidence codes: IAGP association of genotype and phenotype

Associated genes (1):
- ORC1 (origin recognition complex subunit 1): implicated, IAGP
